Disease: Properdin deficiency
Species: Homo sapiens
Database: Orphanet rare diseases and associated genes
Description: Properdin deficiency is a rare, hereditary, primary immunodeficiency due to a complement cascade protein anomaly characterized by significantly increased susceptibility to Neisseria species infections. It only affects males, typically presenting with severe or fulminant meningococcal disease.
Identifier: ORPHA:2966
Parent terms: is a Immunodeficiency due to a complement regulatory deficiency

Associated genes (1):
- CFP (complement factor properdin): disease-causing germline mutation(s), PMID:8871668
